immunodeficiency 89
Mus musculus, Alliance of Genome Resources disease annotations

A primary immunodeficiency disease that is characterized by adult onset of recurrent infections, allergies, microcytic anemia, and Crohn disease and that has material basis in homozygous mutation in the CARD10 gene on chromosome 22q13.

Identifier: DOID:0061059
Synonyms: IMD89; immunodeficiency 89 and autoimmunity
Parent terms: is a autosomal recessive disease; is a autoimmune disease; is a primary immunodeficiency disease
Evidence codes: IEA electronic annotation

Associated genes (1):
- Card10 (caspase recruitment domain family, member 10): implicated via orthology, IEA based on CARD10 (Hsa)
